Gene list: 20035825-TableS2a
Species: Homo sapiens
Database: Harmonizome dataset GeneSigDB Published Gene Signatures
Study: PMID:20035825
Link: http://genesigdb.org/genesigdb/signaturedetail.jsp?signatureId=20035825-TableS2a
Set type: PubMedID
Association: gene-PubMedID associations by PubMedID of publication reporting gene signature
Measurement: association by data aggregation

Genes (38):
- FAM220A (family with sequence similarity 220 member A)
- FGF8 (fibroblast growth factor 8)
- SPATA31G1 (SPATA31 subfamily G member 1)
- FGF13 (fibroblast growth factor 13)
- KCNA7 (potassium voltage-gated channel subfamily A member 7)
- BCOR (BCL6 corepressor)
- BPGM (bisphosphoglycerate mutase)
- HBG2 (hemoglobin subunit gamma 2)
- DUS1L (dihydrouridine synthase 1 like)
- ADAT1 (adenosine deaminase tRNA specific 1)
- SHISA9 (shisa family member 9)
- SLC4A1 (solute carrier family 4 member 1 (Diego blood group))
- ENTREP3 (endosomal transmembrane epsin interactor 3)
- AGR2 (anterior gradient 2, protein disulphide isomerase family member)
- SLC25A37 (solute carrier family 25 member 37)
- TMC6 (transmembrane channel like 6)
- SLC22A8 (solute carrier family 22 member 8)
- MB (myoglobin)
- ALAS2 (5'-aminolevulinate synthase 2)
- TSC22D3 (TSC22 domain family member 3)
- FECH (ferrochelatase)
- SLC22A12 (solute carrier family 22 member 12)
- RSAD2 (radical S-adenosyl methionine domain containing 2)
- MAG (myelin associated glycoprotein)
- MYLK2 (myosin light chain kinase 2)
- NPPA (natriuretic peptide A)
- FIBP (FGF1 intracellular binding protein)
- ANGPTL4 (angiopoietin like 4)
- OR4C12 (olfactory receptor family 4 subfamily C member 12)
- COL14A1 (collagen type XIV alpha 1 chain)
- NXPH4 (neurexophilin 4)
- ADORA2A (adenosine A2a receptor)
- SPRN (shadow of prion protein)
- REC114 (REC114 meiotic recombination protein)
- PTP4A3 (protein tyrosine phosphatase 4A3)
- SNCA (synuclein alpha)
- EYA4 (EYA transcriptional coactivator and phosphatase 4)
- MKRN1 (makorin ring finger protein 1)
